Set: DG(14:1n5/0:0/22:2n6)
Species: Homo sapiens
Database: Harmonizome dataset HMDB Metabolites of Enzymes
Link: http://www.hmdb.ca/metabolites/HMDB56147
Set type: metabolite
Association: protein-metabolite associations by manual literature curation
Measurement: association by literature curation

Genes (108):
ARHGEF28, DGKI, LIPG, TRPC7, MOGAT2, PNLIPRP2, DGAT1, CDS2, DGKE, PRKCZ, LIPE, PLPP2, RASGRP1, GMIP, TRPC6, PGS1, SGMS1, DAGLA, DGKG, PRKCI, DGKQ, PNPLA3, PLCG1, CDC42BPA, MYO9B,
DGKA, ARHGEF2, MOGAT1, ROCK1, PLCE1, PRKCQ, PLPP1, PRKD1, DGKK, RASGRP2, PRKCB, LIPC, DGAT2, CDS1, SLC27A1, RASSF1, AGK, AKAP13, PRKD3, DEF8, KSR2, DGKD, ARHGAP45, ARHGAP29, MOGAT3,
PLCZ1, PNLIP, RAF1, PLCG2, PNLIPRP3, STAC3, CDIPT, LPL, ARAF, PITPNM1, PLCD4, PRKCA, VAV2, TRPC3, PNPLA4, PLCH2, TNS2, PNPLA2, SGMS2, UNC13C, PLCH1, CIT, DGKB, ROCK2, PLPP3,
BRAF, PLCD3, DAGLB, CEL, PRKCG, DGAT2L6, PLCB3, PRKCD, LIPF, PNLIPRP1, PLCD1, PLEKHM3, CDC42BPB, PLEKHM1, PLCB1, AWAT1, GAL3ST1, AWAT2, RAPGEF2, KSR1, UNC13B, RASGRP4, PLCB2, VAV3, PLCB4,
PRKCE, PCYT1A, CDC42BPG, PRKD2, DGKH, CHPT1, PRKCH, UNC13A
